microRNA: mmu-miR-3473c
Species: Mus musculus
Database: DIANA-TarBase v9

Targets supported by HITS-CLIP (166):
Peli1 Pik3r1 Upb1 Psmd5 Lifr Nub1 Kdm5c Atp6v1c1 Zfp799 Serpind1 Itpr1 Acsm5 Skp1 Glipr2 D5Ertd579e Oat Dpp3 Sqstm1 Cd2bp2 Huwe1 Abhd3 Cobll1 Yy1 Rhbdd1 Nin
Syf2 Tubb2a Ptbp3 Synj1 Stag2 Hsp90ab1 Nr1d2 Map3k5 Fndc3b Slc27a2 Nbr1 2610021A01Rik Cox7b Pea15a Cyp26b1 Cd302 Hdlbp Adra1b Hmgcs1 Pcx Gart Aox3 Map4k3 Pkp2 Aldh3a2
Stk11 Hnrnpul1 Tomm22 Fbxo7 Atrnl1 Nkapd1 Rp9 Chd7 Ccdc80 Lrp1 Chd3 Ip6k1 Nol6 Eif4g3 Ubr4 Ces1d Nme1 Sel1l Ssrp1 Nbas Tars1 Ddx3x Sec31a P4hb Ctnnb1
Pag1 Snrnp200 Zfp367 Tnfsf10 Topors Cbx5 Tmem120a Golga2 Cep85l Col4a1 Polg Zfp281 Slc38a2 Senp2 Rabgap1 Cat Cyp4a14 Bmpr2 Ndufs2 Tsc22d3 Hsp90b1 Gphn Zcchc24 Cux1 Pex26
Nsd1 Zfp664 Zfp655 Rimoc1 Me2 Ugt2b34 Rictor Prxl2c Rsf1 Tmed5 Prkar1a Ppp3r1 Larp1 Lgals9 Top3a Dennd5a Ca8 Zfp87 Stradb Itpr2 Mtmr4 Hp Uso1 Sec16b Ints3
Gm20547 Ash2l Pxmp4 Inf2 Bub1b Krt18 Pa2g4 Yipf3 Maob Steap4 Zyg11b Cd5l Fam120a Gm6665 Egfr Tomm70a Ipmk Fbp1 Zbtb39 Sgpl1 Ncor2 Snd1 Dnmbp Dhrs3 Fam89b
Tram1 Tspan7 Sdha C8a Mmd Rmdn2 Psmb2 Aff4 Eif5a Acsl4 Prpf6 Ctsl Aadat Usp7 Mcrip2 Mapk8ip3
